Relations of Saccharomyces cerevisiae KRI1 in curated interaction databases, through Pathway Commons

KRI1 interacts with BMS1 (IntAct) [PMID 16429126]; CCR4 (BioGRID) [PMID 29158339]; CDC25 (IntAct) [PMID 16429126]; DSN1 (BioGRID) [PMID 21107429]; EMG1 (IntAct) [PMID 16429126]; ESF1 (IntAct) [PMID 16429126]; GAR1 (IntAct/BioGRID) [PMID 16554755]; GBP2 (IntAct/BioGRID) [PMID 16429126]; GSH1 (IntAct) [PMID 16429126]; HAS1 (IntAct/BioGRID) [PMID 16554755]; IMD2 (IntAct/BioGRID) [PMID 16429126]; IMD3 (IntAct) [PMID 16429126]; IMD4 (IntAct/BioGRID) [PMID 16429126]; IMP3 (IntAct) [PMID 16429126]; IMP4 (IntAct) [PMID 16429126]; KRR1 (IntAct/BioGRID) [PMID 11027267, 16429126, 16554755, 24990943]; LTV1 (IntAct) [PMID 16429126]; MUS81 (IntAct/BioGRID) [PMID 11805837]; NHP2 (IntAct/BioGRID) [PMID 16554755]; NOB1 (IntAct) [PMID 16429126]; NOC4 (IntAct/BioGRID) [PMID 16429126, 29361028]; NOP10 (IntAct) [PMID 16554755]; NOP14 (IntAct/BioGRID) [PMID 16429126]; NOP56 (IntAct/BioGRID) [PMID 16429126, 16554755]; NOP58 (IntAct/BioGRID) [PMID 16429126, 21558325].
KRI1 interacts with PAB1 (IntAct/BioGRID) [PMID 16429126, 22836166]; PMP2 (IntAct/BioGRID) [PMID 16093310]; PNO1 (IntAct) [PMID 16429126]; PWP2 (IntAct) [PMID 16429126]; RCL1 (IntAct) [PMID 16429126]; RPF2 (IntAct) [PMID 23788678]; RPL3 (IntAct) [PMID 16429126]; RPL36A (IntAct) [PMID 16429126]; RPL5 (IntAct) [PMID 16429126]; RPS13 (IntAct/BioGRID) [PMID 16429126]; RPS17A (IntAct) [PMID 16429126]; RPS17B (IntAct) [PMID 16429126]; RPS20 (IntAct/BioGRID) [PMID 16429126]; RPS3 (IntAct/BioGRID) [PMID 16429126]; RPS5 (IntAct/BioGRID) [PMID 16429126]; RRP12 (IntAct/BioGRID) [PMID 16429126]; RRP9 (IntAct) [PMID 16429126]; SEN1 (IntAct) [PMID 18342605]; SSA1 (IntAct/BioGRID) [PMID 19536198, 26217697]; TOM1 (BioGRID) [PMID 27552055]; TSR1 (IntAct/BioGRID) [PMID 16429126, 16554755]; URB1 (BioGRID) [PMID 15226434]; UTP15 (IntAct) [PMID 16429126]; UTP18 (IntAct) [PMID 16429126]; UTP20 (IntAct) [PMID 16429126].
KRI1 interacts with UTP23 (BioGRID) [PMID 28082392]; UTP4 (IntAct/BioGRID) [PMID 16429126, 22431976]; UTP6 (IntAct) [PMID 16429126]; XRN1 (IntAct/BioGRID) [PMID 16429126].